Set: stau2
Organism: Homo sapiens
Source: Harmonizome dataset GeneRIF Biological Term Annotations
Set type: biological term
Association: gene-biological term associations from literature-supported statements describing functions of genes
Measurement: association by literature curation
staufen double-stranded RNA binding protein 2. Staufen homolog 2 is a member of the family of double-stranded RNA (dsRNA)-binding proteins involved in the transport and/or localization of mRNAs to different subcellular compartments and/or organelles. These proteins are characterized by the presence of multiple dsRNA-binding domains which are required to bind RNAs having double-stranded secondary structures. Staufen homolog 2 shares 48.5% and 59.9% similarity with drosophila and human staufen, respectively. The exact function of Staufen homolog 2 is not known, but since it contains 3 copies of conserved dsRNA binding domain, it could be involved in double-stranded RNA binding events. Several transcript variants encoding different isoforms have been found for this gene. [provided by RefSeq, Aug 2009] (NCBI Entrez Gene Database, 27067)

Genes (3):
UPF1, MAP1B, STAU2
